nuclear outer membrane-endoplasmic reticulum membrane network
Homo sapiens, Harmonizome dataset COMPARTMENTS Text-mining Protein Localization Evidence Scores

The continuous network of membranes encompassing the nuclear outer membrane and the endoplasmic reticulum membrane. (Gene Ontology, GO_0042175)

Set type: cellular component
Association: protein-cellular component associations from automated text-mining of biomedical literature
Measurement: association by text-mining

Genes (467):
SEC61A1, DNAH8, HLA-B, CANX, DERL1, RPN1, SEC62, GET3, SEC63, TAPBP, SYVN1, ERN1, SRPRA, CALR, DDOST, INSIG1, BCAP31, AMFR, PLN, CYB5A, VCP, INSIG2, RPN2, SEC11A, G6PC1,
SRP54, SEL1L, CASQ1, CASQ2, ATF6, GAB2, HSPA4, NPLOC4, RYR1, SUN1, UBE2G1, UGT1A7, UGT1A10, UGT1A4, UGT1A5, UGT1A8, HMGCR, UGT1A9, UGT1A1, A1BG, SPCS3, TRAM1, SCAP, SEC13, STIM1,
UBE2G2, ITPR1, UGT1A3, ALG14, ITPR3, PIGT, DPAGT1, VKORC1, SLC35A2, DAD1, GPAA1, HM13, SPCS1, POR, XBP1, EIF2AK3, CYP2B6, IRS1, B3GAT2, APOB, SYNE1, DNAJB12, ERLIN2, SAMM50, DPM1,
SELENOK, B2M, CFTR, STT3A, ATP11A, DECR1, TIMM23, SYNE3, P4HB, DNAJB14, GAB3, ATL1, DPM3, RNF139, TMBIM6, HSD11B1, LBR, ARV1, MARCHF6, MTTP, SLC33A1, INSR, ORAI1, SEC24B, MGAM,
GET1, IRS2, FAF2, USH2A, SVIP, SRP9P1, SRP9, SSR2, ICMT, H6PD, GRB2, CKAP4, ASPH, KRTCAP2, CREB3L3, TUSC3, SDF4, FRS2, HSP90B1, CALM3, CALM2, CALM1, SHC3, TSPAN16, INS,
TBCE, KRAS, UBE2H, RNF5, HERPUD1, HLA-A, DOLK, LAP3, IRS4, ERP29, ALG13, PIGL, IRAG2, SLC25A17, TRDN, REEP5, EDEM1, CREB3L4, ERLEC1, HSPA8, SRPX, SRC, HSP90AA1, STX18, TAP2,
KTN1, ATP2A1, REEP1, TIMM44, ISYNA1, SCD, RAF1, RNF170, UGT2B7, DNAJB1, PSEN1, PTPN11, SEC16A, CACNA1S, CCDC33, FRYL, KDELR1, SREBF2, EMD, HACD2, LHFPL5, SELENOS, CERT1, EPHX1, UGT1A6,
LEMD3, ATP2A2, UGT2B28, ALG1, POFUT3, DERL3, NUP153, ABHD12B, SIL1, BSCL2, ZNRF4, HLA-E, YOD1, PTPN1, OS9, POFUT4, PRNP, ERVW-1, AUP1, PYGB, PYGL, SRP68, PYGM, SPC25, TIMM17A,
CYP2W1, SRP14, MOGS, ZMYM5, NGLY1, STX17, PRKN, YIPF5, TIMM22, PEX14, ERMARD, RNF180, LPIN1, REEP6, SOAT1, ALB, TRAC, ALDH3A2, GOLPH3, PEX3, GGCX, PIGH, SLC35G1, MPDU1, SERP1,
ANKRD13C, OSBP, ACBD6, FGF20, DDIT3, PTGIS, CHRDL1, NSF, PAM16, BCAP29, ERO1A, STT3B, UBXN8, HSD3B1, CYP17A1, ZMPSTE24, TRAM2, SHC2, CD3D, SPRY4, SIGMAR1, SHC1, GSTA3, ASTE1, GSTA2,
GSTA4, LRRFIP2, GSTA1, OSTC, TEX2, UBL4A, HSPA5, DNAJC19, UFSP2, ACSL3, PSMG1, PLA2G4D, NRM, GCNT4, DHRS7C, POLR3GL, OPCML, BRI3BP, CALU, SERPINA1, TMUB1, RTN1, HMGA1, PGAP6, TMT1A,
PPIG, PLIN2, DNAJC10, CRK, DOK2, LTC4S, LMAN1, UNC93B1, GRINA, ATF6B, GCNT1, KIF5B, ILDR2, MBTPS1, BAX, PEX16, WHAMM, PIGC, REEP4, PACS2, PIGW, GAB1, CYP21A2, PHTF1, KCNT1,
AQP1, GCNT2, HTT, SSR4, REEP2, MACO1, SERINC1, CLGN, ACP3, KDSR, RCN2, TMPRSS5, RTN4, VCY1B, VCY, TMX4, ALPP, SPPL2A, SYT2, YME1L1, ERF, RPL23, AP3B2, TBXAS1, DOK1,
RCN3, NTM, DNAJC12, SLN, UBR1, IER3IP1, FTL, SERINC2, FTH1, ALPG, TAF1B, CLP1, ALPL, LMNA, STIM2, TOMM40, ERP27, FEM1B, PITPNM1, ARL6IP1, ATP13A1, PDZD8, HLA-C, PROS1, ALOX5,
ZNF675, AKT1, HSF4, SAR1B, PRKRA, YIF1A, CD4, PIGK, NUP214, SEC16B, ASPNAT, CYP2E1, SLC37A4, SEC24C, CASP8, VPS39, EXOC6, GRXCR1, ADGRE3, EFS, RCE1, ORM2, DOK5, ACAT1, NPEPPS,
SCFD1, PIGA, KPNA4, RYR2, DHFR, PITPNM2, GYPE, MAN2A2, STAC3, PLA2G1B, DNAJB9, MGAT4C, PPM1L, TAPBPL, TMEM109, SHD, ENGASE, EGFR, BET1, RAB1A, STING1, ITPKC, RAB18, ASB14, STS,
DGAT1, MAN1A1, ZNF787, SERINC5, CNNM2, PTPRCAP, ANO7, CERS4, ZFYVE1, TMEM53, SCYL2, COASY, CHERP, RAB32, CABP5, UGT3A2, CELSR3, UGT3A1, UGT2A3, HSPD1, NUP93, SP6, AGPAT1, GGA2, ALG5,
EDEM3, NUP107, ALG3, SGTA, PNPT1, DNAJC14, BAG6, LHPP, DPM2, DOK4, NACA, KCNK1, MET, UGT2A1, CYP2D6, CASP4, PIGS, RGR, NFE2L3, ARSH, ERBB2, FPGT, PTRH2, ZNF23, JPH2,
BRSK2, SDF2, GET4, GUSB, NCK1, FLAD1, EDEM2, ESYT2, HSD11B2, TBC1D20, ARSA, BOK, PRKAR1A, CALN1, ANK2, FSD1, ESX1
